GO term: acetyl-CoA C-acyltransferase activity
Species: Dictyostelium discoideum
Database: Gene Ontology annotations
Description: Catalysis of the reaction: acyl-CoA + acetyl-CoA = CoA + 3-oxoacyl-CoA.
Identifier: GO:0003988
Synonyms: 2-keto-acyl thiolase activity; 3-ketoacyl coenzyme A thiolase activity; 3-ketoacyl-CoA thiolase activity; 3-ketothiolase activity; acetoacetyl-CoA beta-ketothiolase activity; acetyl-CoA acyltransferase activity
Parent terms: is a acyltransferase activity, transferring groups other than amino-acyl groups
Child terms with annotated genes: acetyl-CoA C-acetyltransferase activity (2)
Aspect: molecular function
Evidence codes: IBA biological aspect of ancestor

Genes annotated directly (1):
- DDB_G0274339 (3-ketoacyl-CoA thiolase): enables, IBA

Further genes annotated to more specific terms (1):
DDB_G0271544
